Set: PMC3412851-pone.0042377.s001.xls-110T Vs 110N up-Unnamed 22
Species: Homo sapiens
Database: Enrichr library Rummagene signatures
Study: PMC3412851
Set type: gene sets mined from supplementary tables of open-access papers
Resource: https://rummagene.com/

Labelled up (464):
ZBTB33, SULT1A3, HOXC4, CLCC1, NUP153, PAN3, PSMD6, EIF4A1, PRLR, DIAPH1, ERCC6L2, PDE4DIP, RABGAP1, PDE2A, OGFOD3, RASGRF2, ITSN2, PCGF1, TNRC6A, AGAP2, LAMP2, CEMIP, SLC24A2, PCSK5, ZMYM3,
MESD, NFATC3, WDR47, SGK3, FAM151B, SRPK2, PIK3CD, CASTOR3P, ZNF595, RAB3GAP2, ADRM1, CNN3, MYLK, NME1-NME2, TNPO1, CTSO, MSH6, DTD1, CTAGE8, QKI, MET, COL18A1, UBE2K, TASOR2, XRRA1,
SPECC1L, KDM1A, RAB10, GUCY1A1, SEMA3E, MTFP1, ADAMTS6, MYCN, CANX, BGN, MR1, ARMC2, PTPN14, SUMO1, KIF13A, IFT172, ZFHX3, UBE2H, TSPAN4, SYNGR2, HSDL2, SHOC2, ATP7B, MORN1, KLF17,
ERGIC3, MAPKAPK5, KCNMB3, UBE2B, RECQL, MDM2, CCNB2, MFAP3, NFIB, PSMB7, JMJD1C, ULK4, SLC2A3, AGPAT4, FAM135A, MIA2, CNST, BCAS3, DOP1A, MAP7, ERCC6, GJD3, TVP23B, HORMAD2, ATG10,
ECSIT, PRKAG2, BRD3, TOR1AIP2, EDN1, DIP2C, GNAI3, UTY, ZNF726, TVP23C-CDRT4, KLHL23, GABARAP, BMP1, ZNF117, MNX1, GRAMD1C, ACAA2, LSG1, UNC5C, INVS, DUSP4, SNAI3, ATP1B4, PTP4A1, GDF11,
DIPK1B, WWOX, HOXC6, RAF1, ALLC, RSBN1L, IFT46, PIN4, GFOD2, EXOC4, DYRK2, HELZ, ANXA2P2, TBC1D22A, SULT1A2, CFLAR, DGCR2, BRCA1, UNC5B, VWA5B2, TMEM263, TPT1P8, LHPP, TAGAP, GLS,
CHD3, BMP8B, NCOR1, ENG, ERG, RCC1, FGD4, ESRP2, NLK, LINGO1, LST1, BCR, SMAD1, LRCH3, SATB2, ST6GALNAC6, RNFT2, HSF2BP, MCTS1, TIPARP, TMEM255A, DNA2, SV2C, EXOC6B, BIN3,
SEC14L2, HIKESHI, ORMDL2, TVP23C, AKT3, FRMPD4, HOXD10, XCL1, ZNF90, KIAA1958, FAM222B, KDM2B, CCDC50, NME2P1, ANTXR2, PSPC1, CTDNEP1, VPS35L, TPT1, PRKAR2A, TRAF3IP2, RGS20, KMT2C, MTF1, ECHDC1,
TRAPPC6B, SFRP1, NCR3, SPPL2A, PRKAR1B, SLC39A10, LBX2, ZNF708, DLGAP1, ATXN7L1, GGNBP2, ZNF728, SENP7, HOXB9, PSMD5, RBPMS, DPM2, PTPRC, SPEN, SLC25A13, SLC1A5, NR6A1, CASTOR2, RUNX1T1, LRRC27,
POM121, IL17RA, BMP8A, GARIN4, ROR1, MCF2L, TNFRSF14, MVD, GATC, IBA57, POLR1E, TFIP11, DNASE1L1, MTHFD1, FGFR1OP2, WDFY4, EPB41, TMEM44, STX3, CAMTA1, ZNF490, TICAM2, PTGER3, SARNP, PODXL,
CTNNB1, TMEM41B, ERICH6, RRP7BP, EGFLAM, TM6SF1, DPH5, SLC12A2, LMNTD2, RAB11A, COMMD6, SPPL2C, FBLN2, IGLL5, TMED7-TICAM2, PJA2, KCNQ1, CHD6, PLCH2, OR10T2, YY1AP1, HOXB2, ALG3, TMC1, TRAF3IP3,
PGM3, HACD2, GRAPL, NIM1K, XCL2, SRP9, CEBPZ, ITPRIPL2, MAPT, EEIG1, MSRB3, SFMBT2, SCUBE3, FAT3, DTX2, ZNF716, MPPE1, DESI2, ANKRD44, IL15RA, ECE2, FGGY, LIMS1, KCNG3, RNASEH2B,
THBS3, LRCH2, SETDB1, SPIDR, ARMC5, GALNT10, AK1, NDUFB2, FEM1C, ZFTA, WWC2, CTAGE1, MAGOH, LAMA5, IGLL1, EPB41L4A, MCMDC2, INPP5F, RHOXF1, TMED7, SCCPDH, C1GALT1, ATP6V0A2, ATP8A1, PSMD14,
OSBPL9, EYA2, TSHZ2, JAKMIP3, POPDC3, ZDHHC9, SULT1A1, CARNMT1, ALKBH3, PLXNA2, PAXIP1, RNF32, ZEB2, ATP6V1G3, SLC7A4, SETD7, PLAC1, PARM1, JAM3, IREB2, RAD51B, LAGE3, TMEM64, DOLK, RAB7A,
CCR6, ZNFX1, TRIM2, SHH, POM121B, RNF13, LDB2, TTC39C, SLC4A5, ZNF496, KMT2E, LRRK1, MRPS31, BEAN1, HAUS7, CUL4B, ZNF532, ATP10D, SRGAP1, KLHDC2, RAC1, FKBP5, DENND1B, HSD17B1, DEXI,
SLC25A46, PRKCQ, ZNF732, ITCH, ADAMTS2, SCML2, ETS2, SULT1A4, ZYX, KCNQ3, MAT2A, TBL2, LONP2, TMEM132A, C8orf44-SGK3, POM121C, SND1, MELTF, ZSCAN30, SLC15A3, ST6GALNAC4, NME2, CTAGE6, CTAGE15, INHBA,
CHD8, RDX, GTF3C3, TAOK3, CEP43, THADA, URGCP, SEC14L1, ADCY5, ODC1, AAGAB, PYROXD1, EMX2, CFAP61, CTAGE4, TLDC2, NUP210L, GPBP1L1, TTC21B, CDH12, PTPRN2, DDX10, CHKA, SAMD4A, NEK7,
CELF2, PEAK1, NSMCE1, IPO13, PLCH1, PKP4, ZBTB37, CHIC1, CUL1, LHX2, FREM3, RRP7A, CEP295, PACRG, DBNDD2, TFCP2, PIP5KL1, ADGRG2, ALDH1A3, LCORL, GRAP, SLC2A14, APC2, PKD1L3, ANXA2,
TOP3A, SYT2, HNRNPK, TRAF6, ZNF718, PPP2R3C, CTAGE9, FGF14, BCAR3, PIGK, GON4L, HECW2, PDZD2, CEP126
